Organism: Gallus gallus
Source: Gene Ontology annotations
Aspect: biological process
Evidence codes: IEA electronic annotation

Genes annotated directly (1):
- CD36 (CD36 molecule): involved in, IEA

GO term: positive regulation of blood microparticle formation
Any process that activates or increases the frequency, rate or extent of blood microparticle formation.
Identifier: GO:2000334
Synonyms: positive regulation of microparticle generation; positive regulation of microparticle release
Parent terms: is a positive regulation of developmental process; is a positive regulation of cellular component organization; is a regulation of blood microparticle formation
Regulates: positively regulates blood microparticle formation
